Memory B cell, Blood
Homo sapiens, CellMarker 2.0

Cell Ontology: CL:0000787
Papers: CD84 is up-regulated on a major population of human memory B cells and recruits the SH2 domain containing proteins SAP and EAT-2. European journal of immunology 2002 (PMID 12115647) | Functional analysis of human memory B-cell subpopulations: IgD+CD27+ B cells are crucial in secondary immune response by producing high affinity IgM. Clinical immunology (Orlando, Fla.) 2003 (PMID 12921759) | Purification and immunophenotypic characterization of human B cells with regulatory functions. Methods in molecular biology (Clifton, N.J.) 2014 (PMID 25015272) | Human IgG2- and IgG4-expressing memory B cells display enhanced molecular and phenotypic signs of maturity and accumulate with age. Immunology and cell biology 2017 (PMID 28546550) | Only Follow-Up of Memory B Cells Helps Monitor Rituximab Administration to Patients with Neuromyelitis Optica Spectrum Disorders. Neurology and therapy 2018 (PMID 29881979) | Insights From Analysis of Human Antigen-Specific Memory B Cell Repertoires. Frontiers in immunology 2019 (PMID 30697210) | Novel genetic variants in KIF16B and NEDD4L in the endosome-related genes are associated with nonsmall cell lung cancer survival. International journal of cancer 2019 (PMID 31618441) | The Aquaporin 5 -1364A/C Promoter Polymorphism Is Associated With Cytomegalovirus Infection Risk in Kidney Transplant Recipients. Frontiers in immunology 2019 (PMID 31867018)
Tissue: Blood
Condition: normal

Marker genes (42):
- IgD: experiment (PMID 35185925, 35250991)
- Drp6: experiment (PMID 33661098)
- CC27: experiment (PMID 32973793)
- TSC2 (TSC complex subunit 2): experiment (PMID 34880877)
- RT-ICB: experiment (PMID 32544576)
- KLK1 (kallikrein 1): experiment (PMID 31968262)
- AIM2 (absent in melanoma 2): experiment (PMID 31968262)
- CD70 (CD70 molecule): experiment (PMID 31968262)
- CR2 (complement C3d receptor 2): reported as CD21; experiment (PMID 33567273)
- TCRβ: experiment (PMID 34163487)
- CN-LOH: experiment (PMID 34561860)
- CD27 (CD27 molecule): experiment (PMID 12115647, 12921759, 25015272, 28546550, 29881979, 31968262, 32783921, 32796814, 33567273, 33593977, 34001847, 34521850); review (PMID 30697210)
- CD24 (CD24 molecule): experiment (PMID 34621273)
- CC19: experiment (PMID 32973793)
- NEDD4L (NEDD4 like E3 ubiquitin protein ligase): experiment (PMID 31618441)
- Ki-67+: experiment (PMID 32544576)
- CD19 (CD19 molecule): experiment (PMID 25015272, 29881979, 33593977, 34621273, 35185925)
- TFEC (transcription factor EC): experiment (PMID 31968262)
- CD38 (CD38 molecule): experiment (PMID 32796814, 34621273)
- ARID1A (AT-rich interaction domain 1A): experiment (PMID 33983114)
- ZBTB32 (zinc finger and BTB domain containing 32): experiment (PMID 31968262)
- CNAs: experiment (PMID 34561860)
- CD22 (CD22 molecule): experiment (PMID 33593977)
- TCRα: experiment (PMID 34163487)
- KLF10 (KLF transcription factor 10): experiment (PMID 31968262)
- IGHA1 (immunoglobulin heavy constant alpha 1): experiment (PMID 32796814, 34521850)
- CXCR3 (C-X-C motif chemokine receptor 3): experiment (PMID 31968262)
- EBI3 (Epstein-Barr virus induced 3): experiment (PMID 31968262)
- FAS (Fas cell surface death receptor): reported as CD95; experiment (PMID 34001847)
- MS4A1 (membrane spanning 4-domains A1): reported as CD20; experiment (PMID 33593977, 34521850)
- KIF16B (kinesin family member 16B): experiment (PMID 31618441)
- SMAD4 (SMAD family member 4): experiment (PMID 34880877)
- AQP5 (aquaporin 5): experiment (PMID 31867018)
- KIR2DL1 (killer cell immunoglobulin like receptor, two Ig domains and long cytoplasmic tail 1): experiment (PMID 32983108)
- QPCT (glutaminyl-peptide cyclotransferase): reported as GCT; experiment (PMID 34561860)
- CD8+: experiment (PMID 32544576, 34603316)
- CD86 (CD86 molecule): experiment (PMID 34001847)
- TCF7 (transcription factor 7): experiment (PMID 31968262)
- CLECL1 (C-type lectin like 1): experiment (PMID 31968262)
- GCTS: experiment (PMID 34561860)
- IGHG1 (immunoglobulin heavy constant gamma 1 (G1m marker)): experiment (PMID 32796814, 34521850)
- ITGAX (integrin subunit alpha X): experiment (PMID 34001847)
